# 1,2-linoleoylphosphatidylcholine

Organism: Homo sapiens
Source: Harmonizome dataset CTD Gene-Chemical Interactions
Set type: chemical
Association: gene-chemical associations by manual literature curation
Measurement: association by literature curation

Genes (7):
- ABCA1 (ATP binding cassette subfamily A member 1)
- ABCG1 (ATP binding cassette subfamily G member 1)
- APOA1 (apolipoprotein A1)
- CHRNA7 (cholinergic receptor nicotinic alpha 7 subunit)
- LEP (leptin)
- MAPK1 (mitogen-activated protein kinase 1)
- MAPK3 (mitogen-activated protein kinase 3)

Link: http://ctdbase.org/detail.go?type=chem&acc=C002448
